Curated Gene Ontology annotations of one organism
Evidence codes: ISS sequence or structural similarity

mitochondrial inner membrane (cellular component, GO:0005743)
- MT-CYB (Cytochrome b): located in, ISS

Organism: Mormopterus kalinowskii
